GO term: glucose 1-dehydrogenase (NADP+) activity
Species: Drosophila melanogaster
Database: Gene Ontology annotations
Description: Catalysis of the reaction: D-glucose + NADP+ = D-glucono-1,5-lactone + NADPH.
Identifier: GO:0047935
Parent terms: is a glucose 1-dehydrogenase [NAD(P)+] activity
Aspect: molecular function
Evidence codes: IEA electronic annotation

Genes annotated directly (3):
- CG3597 (uncharacterized protein): enables, IEA
- CG3609 (uncharacterized protein): enables, IEA
- CG13280 (uncharacterized protein): enables, IEA
